Gene set: adherens junction organization
Species: Homo sapiens
Database: Harmonizome dataset GO Biological Process Annotations 2025
Description: A process that is carried out at the cellular level which results in the assembly, arrangement of constituent parts, or disassembly of an adherens junction. An adherens junction is a cell junction at which the cytoplasmic face of the plasma membrane is attached to actin filaments. (Gene Ontology, GO_0034332)
Link: http://amigo.geneontology.org/amigo/term/GO:0034332
Set type: biological process
Association: gene-biological process associations from curated gene annotations
Measurement: association by literature curation

Genes (36):
CDHR3 CDH26 CDH13 PIP5K1C PKN2 CDH6 TBCD JAM3 CDH17 INAVA SMAD7 CDH22 CTNNB1 CDH18 CDH20 CDH24 CDH8 POTEF FERMT2 FZR1 CDH12 CDH10 CDH11 TJP1 CDH2
CDH15 MTSS1 RAMP2 CSK CDH5 CDH19 VCL CDH9 DSG3 ZNF703 CDH4
